Organism: Rattus norvegicus
Source: miEAA, GO Annotations indirect mature

microRNAs (1):
rno-miR-181a-5p

microRNA set: response to pain (GO:0048265)
